# Ehlers-Danlos syndrome musculocontractural type 1

Organism: Rattus norvegicus
Source: Rat Genome Database disease ontology annotations
Evidence codes: ISO sequence orthology; ISS sequence or structural similarity

An Ehlers-Danlos syndrome that is characterized by distinctive craniofacial dysmorphism, congenital contractures of thumbs and fingers, clubfeet, severe kyphoscoliosis, muscular hypotonia, hyperextensible thin skin with easy bruisability and atrophic scarring, wrinkled palms, joint hypermobility, and ocular involvement and that has material basis in homozygous or compound heterozygous mutation in the CHST14 gene on chromosome 15q14.

Genes annotated directly (1):
- Chst14 (carbohydrate sulfotransferase 14): ISO from OMIM; ISO from ClinVar PMID:10766984; ISO from CTD PMID:20004762; 3 more

Identifier: DOID:0080736
Synonyms: adducted thumb, clubfoot, and progressive joint and skin laxity syndrome; adducted thumb-clubfoot syndrome; adducted thumbs Dundar type; ATCS; CHST14-RELATED CONDITION; CHST14-RELATED DISORDERS
Parent terms: is a autosomal recessive disease; is a Ehlers-Danlos syndrome
